# response to calcium ion (GO:0051592)

Organism: Caenorhabditis elegans
Source: WormEnrichr library GO Biological Process GeneRIF Predicted zscore
Set type: genes predicted for the term from their co-expression with genes already linked to it

Genes (200):
abts-3, acy-1, aex-3, alg-1, apa-2, arcp-1, atgp-1, attf-4, B0198.3, bam-2, bug-1, C02B10.3, C29H12.6, camt-1, cdh-1, cest-19, cfi-1, che-12, che-3, ckr-2, cla-1, clip-1, cmk-1, cpna-5, ctbp-1,
ctn-1, daf-3, daf-5, ddr-2, dep-1, dgk-1, dgk-3, DH11.5, dlg-1, dlk-1, dmsr-1, dop-5, dpy-21, dyc-1, dys-1, egl-10, egl-2, egl-30, egl-8, exp-2, F10E7.9, F10G8.8, F21D12.3, F26F12.3, F28E10.1,
F32B5.7, F33G12.6, F54C8.6, F54E4.3, feh-1, fln-2, fmil-1, frm-3, gbb-1, gfrl-1, gogo-1, gpa-7, gpb-1, gpcp-1, H10E21.5, H11E01.3, hda-4, hif-1, hlb-1, hlh-30, ilcr-1, inx-1, jac-1, jip-1, jmjd-3.1,
jnk-1, jph-1, K05F1.6, K09F5.6, kin-1, kin-29, kin-36, klc-2, klp-4, kpc-1, lad-2, ldb-1, lev-10, lgc-39, lin-14, lin-17, lin-2, lin-59, M02E1.1, madd-2, magi-1, max-1, mig-10, mig-38, miz-1,
mpz-1, myrf-2, ncam-1, ncx-3, nep-11, nep-21, nep-26, nhr-1, nhr-3, nlg-1, nlr-1, nrx-1, nsy-1, olrn-1, pde-1, pde-4, pef-1, pitp-1, plc-1, plx-2, ptl-1, ptp-1, ptp-3, qui-1, rbf-1,
rgs-6, rhgf-1, rig-1, rig-3, rpm-1, sad-1, scd-1, seb-3, sem-4, sipa-1, slo-1, sma-9, spc-1, spv-1, sup-37, syd-1, syd-2, syg-1, syg-2, T12A7.2, T13H5.1, T23F2.2, T28D6.4, tag-278, tax-6,
tba-5, tln-1, tmc-1, toca-1, toe-4, tom-1, tpa-1, trk-1, ttx-1, tub-2, twk-2, unc-1, unc-10, unc-103, unc-104, unc-13, unc-14, unc-18, unc-2, unc-33, unc-36, unc-41, unc-44, unc-49, unc-51,
unc-53, unc-64, unc-68, unc-7, unc-70, unc-73, unc-79, unc-80, unc-82, unc-9, vab-3, W03G11.4, W06H8.6, wdfy-3, wdr-62, Y39G10AR.11, Y43F8C.3, Y54G2A.26, Y64G10A.7, zag-1, zfh-2, zfp-1, ZK265.7, ZK287.1, zoo-1
